Relations of Homo sapiens TPH2 in MSigDB transcription factor motif sets, through Pathway Commons

TPH2 has its expression controlled by FOXO4; GATA1; GATA6; LMO2; POU1F1; POU3F2; SRY; TAL1; TCF3; TCF4.